negative regulation of alcohol biosynthetic process
Homo sapiens, Harmonizome dataset GO Biological Process Annotations 2025

Any process that stops, prevents or reduces the frequency, rate or extent of alcohol biosynthetic process. (Gene Ontology, GO_1902931)

Link: http://amigo.geneontology.org/amigo/term/GO:1902931
Set type: biological process
Association: gene-biological process associations from curated gene annotations
Measurement: association by literature curation

Genes (14):
- APOE (apolipoprotein E)
- BMP2 (bone morphogenetic protein 2)
- BMP5 (bone morphogenetic protein 5)
- CHLSN (cholesin)
- CYP27B1 (cytochrome P450 family 27 subfamily B member 1)
- DKK3 (dickkopf Wnt signaling pathway inhibitor 3)
- ERLIN1 (ER lipid raft associated 1)
- ERLIN2 (ER lipid raft associated 2)
- GFI1 (growth factor independent 1 transcriptional repressor)
- INSIG1 (insulin induced gene 1)
- NFKB1 (nuclear factor kappa B subunit 1)
- PLEK (pleckstrin)
- REST (RE1 silencing transcription factor)
- SCAP (SREBF chaperone)
